GO term: nitrate reductase complex
Species: Pseudomonas aeruginosa PAO1
Database: Gene Ontology annotations
Description: An enzyme complex that catalyzes the formation of nitrate from nitrite with the concomitant reduction of an acceptor.
Identifier: GO:0009325
Parent terms: is a oxidoreductase complex
Aspect: cellular component
Evidence codes: IBA biological aspect of ancestor; IEA electronic annotation

Genes annotated directly (4):
- narG (respiratory nitrate reductase subunit alpha): part of, IEA
- narH (respiratory nitrate reductase subunit beta): part of, IEA
- napA (nitrate reductase catalytic subunit): part of, IBA
- narI (respiratory nitrate reductase subunit gamma): part of, IEA; IBA
